Organism: Caenorhabditis elegans
Source: WormEnrichr library GO Biological Process AutoRIF Predicted zscore
Set type: genes predicted for the term from their co-expression with genes already linked to it

Genes (200):
acn-1, acy-3, adm-2, alg-1, alp-1, apb-1, apl-1, apm-1, arrd-25, asb-2, atf-2, atgp-1, atln-1, azin-1, B0198.3, B0507.2, bam-2, bar-1, bgal-1, blmp-1, C02B10.3, C05D9.3, C11E4.6, C11H1.9, C14H10.3,
C34C12.6, C34F6.10, C38H2.2, C44C1.1, cct-7, cdap-2, cebp-1, cey-1, copa-1, copb-1, copb-2, cor-1, csnk-1, cyp-42A1, deb-1, dep-1, dgn-1, dim-1, dlg-1, dlk-1, dnbp-1, dnj-20, dnj-24, eat-17, efn-2,
egal-1, egl-13, egl-15, egl-30, egl-44, emb-9, ephx-1, erp-44.2, exc-7, F07C6.4, F11D5.1, F11E6.8, F13D11.4, F14B8.5, F20D1.3, F29B9.8, F33G12.6, F35H10.10, F42C5.9, F43B10.1, F44B9.2, F54D1.6, F57G12.1, far-1, fbp-1,
fdgt-1, fln-2, ftt-2, gck-3, gei-1, gei-15, gid-2, gly-6, got-1.2, gpb-1, gpd-2, gsp-1, hif-1, his-71, hlb-1, hlh-30, hsp-25, ifb-1, iff-2, inx-13, inx-5, jmjd-3.1, jph-1, ketn-1, kin-2,
kin-20, klc-2, laf-1, lec-1, let-2, lev-11, lin-1, lron-3, lron-9, mab-31, maph-1.1, max-2, mca-2, mdh-1, mig-10, mig-39, mig-6, mlt-8, mmad-1, mnr-1, mup-2, mvk-1, ncl-1, nhx-4, nmt-1,
noah-2, oac-46, pamn-1, pan-1, pat-12, pat-2, pat-4, pes-4, pgm-2, pmk-3, pptr-1, prmn-1, ptc-3, ptr-11, pyp-1, R03H10.2, rab-1, rab-11.1, rab-5, rfgp-2, rgl-1, rho-1, rig-3, rml-4, sca-1,
sdha-1, sek-1, shn-1, slc-25A10, smp-1, soc-2, somi-1, sqst-1, sucl-1, sup-12, sup-37, T04B8.5, T10H10.2, T19B10.2, T27A10.6, T28D6.4, tag-196, tag-250, tax-6, tep-1, tfg-1, tmc-2, tmem-184, toca-1, tric-1B.1,
tsp-14, ucr-2.1, unc-112, unc-115, unc-15, unc-43, unc-52, unc-53, unc-70, unc-82, unc-83, unc-95, unc-97, vha-12, vha-13, W06H8.6, wdr-62, wrk-1, Y71G12B.25, Y82E9BR.14, zag-1, zfp-1, zip-2, zip-9, zipt-13

Set: actin filament depolymerization (GO:0030042)
